Organism: Homo sapiens
Source: DSigDB
Evidence: approved drug, PubChem bioassay activity

Targets (1):
- NFE2L2 (NFE2 like bZIP transcription factor 2): Ratio Potency (uM) 26.6011 uM

Compound: cefazolin
